pantothenate kinase activity
Pseudomonas aeruginosa PAO1, Gene Ontology annotations

Catalysis of the reaction: ATP + pantothenate = ADP + D-4'-phosphopantothenate.

Identifier: GO:0004594
Parent terms: is a kinase activity; is a phosphotransferase activity, alcohol group as acceptor
Aspect: molecular function
Evidence codes: EXP inferred from experiment; IEA electronic annotation

Genes annotated directly (1):
- PA4279 (pantothenate kinase): enables, EXP PMID:16905099; IEA
